PRKG1 (protein kinase cGMP-dependent 1)
Homo sapiens, KEA3, GTEx.coexp library

Content: genes co-expressed with the kinase across GTEx samples

Co-expressed genes (300):
ACAN, ACTA2, ACTA2-AS1, ACTN1, ADAMTSL3, ADARB1, ADCY9, ADRA2C, AEBP1, ALDH1B1, AMIGO2, ANO6, ANTXR1, ARHGEF17, ARHGEF39, ARL6IP5, ASPN, ATL3, ATP10A, AVEN, BGN, BMPR1A, BPNT2, C11orf96, C12orf75,
C1orf54, C1QTNF2, C1QTNF7, CALD1, CALHM5, CASC18, CASP12, CAVIN3, CC2D2A, CCDC102A, CCDC107, CCDC3, CD151, CDH13, CHSY3, CHURC1, CLIC4, CNTN4, COL14A1, COL18A1, COL21A1, COL8A1, COL8A2, COPZ2, CPED1,
CPXM2, CRIM1, CRISPLD1, CRLF1, CRTAP, CRTC3, CSPG4, CSRP2, CTF1, CTPS1, CYB5R3, CZIB, DACT3, DIAPH2, DIP2C, DSTN, DUSP19, ECM2, EFEMP1, ENAH, ENOX2, EOGT, ESD, ESYT2, EXT1,
FAT4, FBLIM1, FBLN5, FBXL22, FERMT2, FGF13-AS1, FHL1, FHL5, FILIP1L, FLNA, FMOD, FOXC1, FOXC2, FOXL1, FOXS1, FRY, FRZB, FTX, FYCO1, GDF7, GGTA1P, GINM1, GLIS2, GLT8D2, GPC6,
GPR20, GRK5, GULP1, HACD1, HAPLN3, HAUS7, HCCAT5, HDX, HECTD2, HEY2, HMCN1, HRCT1, HTR1B, IGFBP7, IGFBPL1, ILK, IMMP2L, INAFM2, IRAG1, ITGA10, ITGA11, ITGA7, ITGA8, ITGB1, ITGB5,
ITGBL1, JAK2, KANK1, KCNA5, KCNK15, KCTD10, KIF13A, KLF12, LATS2, LDLRAD2, LDLRAD4-AS1, LDOC1, LGR6, LINC00310, LINC00670, LINC00689, LINC01449, LINC01592, LINC01600, LINC01611, LINC02398, LINC02544, LMOD1, LOXL1, LOXL1-AS1,
LPP, LRRFIP1, LTBP1, LTBP2, LTBP3, MAFK, MAP7D3, MARVELD1, MBNL1, MBNL1-AS1, MCAM, MEF2A, MEF2D, METTL24, METTL5, MFAP4, MFGE8, MGP, MIR497HG, MMGT1, MN1, MRAP2, MSC-AS1, MSRB3, MUSTN1,
MYH10, MYH9, MYL9, MYO1D, MYOCD, NAV2, NBEAL1, NEXN, NOX4, NPR2, NTF3, NTRK3, NXPH3, OGN, OMD, OSR1, OSTM1, PABIR1, PCDH7, PCDHB10, PCDHB11, PCDHB12, PCDHB6, PCDHB7, PCDHB8,
PCDHB9, PCDHGA2, PCGF5, PCSK7, PDE3A, PDE5A, PDGFA, PDGFC, PDLIM7, PITPNB, PKD2, PLN, PLS3, PMEPA1, POGLUT3, POLR2M, PPIC, PPP1CB, PPP1R12B, PPP1R14A, PRDM11, PRDM16, PRDM6, PRELP, PRSS23,
PTGIS, PXDC1, RAB21, RAB23, RASL12, RASSF3, RBMS3, RCAN2, RGS5, RNF180, ROCK1, ROR1, RRAS, RSU1, RTL8B, SACS-AS1, SBDS, SBDSP1, SCARF2, SEC23A, SELENOM, SETBP1, SETD7, SGCA, SGCB,
SGCD, SH3BGRL, SH3RF3, SLC25A34-AS1, SMAD7, SMIM10, SMOC2, SOD3, SORBS1, SPEG, SSPN, SSR4P1, ST6GAL2, STIMATE, STK38L, SUGCT, SULF1, SUSD5, SYDE1, SYNPO, TAF5L, TAGLN, TASP1, TBX18, TBXA2R,
TGFB1I1, THRB, TINAGL1, TLN1, TM2D1, TMEM47, TNFRSF11B, TNS1, TOR1AIP1, TPH1, TPM2, TRABD2B, TWSG1, UBA2, UFSP2, USP35, VCAN, VCL, WTIP, WWP2, YAP1, ZBTB10, ZFHX3, ZNF362, ZNF639
